# zen (zerknullt)

Organism: Drosophila melanogaster
Source: TFLink, small- and large-scale evidence

Targets (1533):
14-3-3epsilon, 3, 4E-T, ABCD, Abl, Abp1, Ac78C, Ac78C-RA, Acbp3, Ack, Acsl, Acsl-RA, Actn, Actn3, Adar, ADD1, Adf1, Aduk, Afg3l2, AGO2, Agpat1, Agpat2, agt, AIMP2, Akt,
Aladin, alien, AlkB, Alp12, alpha-Est1, alpha-Man-IIb, alpha-Spec, alt, Ama, amos, Amph, ana3, Ance, anchor, anne, Anp32a, AnxB11, Apc, aph-1, apolpp, Appl, aqz, aret-RB, aret-RC, Arf4,
ArfGAP1, Arl4, Arl5, Arl8, Ars2, Art2, Asator, ASPP, AspRS, Ate1, Atf-2, Atf6, Atg13, Atg16, Atg3, Atg8a, atl, Atpalpha, ATPsynbeta, ATPsynC, ATPsynD, Atx-1, Atxn7, baz, bcd,
BcDNA.GH06193, BcDNA.GH07466, BcDNA.GH08789, BcDNA.LD22679, bcn92, bdwf, beat-Ia, beat-Ia-RA, ben, Bet1, Bet3, BG642312, BG:DS00941.11, bib, bic, Bicra, bin3, bip2-RA, bl-RB, blot, blot-RB, blot-RC, blp, bmm, BNIP3,
bon, bonsai, BORCS7, borr, Bre1, bru1, brv3, Bsg, BTBD9, btd, BthD, Btk, btn, btn-RA, btsz, bug, bun, bves, bys, C15, C3G, cactin, CAH7, CAHbeta, CalpA,
CalpB, Calr, Cals, CaMKII, cana, caps, CASK, cass, cav, caz, Ccdc114, CD98hc, Cdc27, Cdc37, CdGAPr, cdi, cdi-RA, Cdk12, Cdk2, Cdk9, Cep135, Cep164, Cerk, Cfp1, CG10011,
CG10026, CG10035, CG10035-RA, CG10057, CG10137, CG10139, CG10177, CG10260-RB, CG10283, CG10283-RB, CG10418, CG10445, CG10462, CG10466, CG10470, CG10565, CG10602, CG10731, CG10731-RA, CG1074, CG10747, CG10802, CG10804, CG10874, CG10874-RB,
CG10898, CG10904, CG10948, CG10948-RB, CG10979, CG11030, CG11049-RE, CG11050, CG11076, CG11093-RA, CG11180, CG11180-RA, CG11211, CG11267, CG11360, CG11413, CG1142, CG11444, CG11608, CG11608-RA, CG11617, CG11844-RB, CG11857, CG11870-RC, CG11872-RA,
CG11873-RA, CG11964, CG12009, CG12054, CG12106, CG12128, CG12128-RA, CG12159, CG12159-RA, CG12213, CG12213-RB, CG12236, CG12362, CG12420, CG12547, CG12702, CG12708, CG12772-RA, CG12811, CG12849, CG12863, CG12863-RA, CG12986, CG13005, CG13016,
CG13018, CG13029, CG13077, CG13085, CG13087-RA, CG1317, CG1324, CG13427, CG1344, CG13454, CG13531, CG13599, CG13638, CG13653, CG13653-RA, CG13654, CG13671, CG13689, CG13762-RB, CG13800-RA, CG13886, CG13893, CG13949, CG14074, CG14104,
CG14130, CG1416, CG14427, CG14442, CG14442-RA, CG14645, CG14667, CG14762, CG14762-RA, CG14770, CG14860, CG14903, CG14915, CG14929-RA, CG14937, CG14968, CG15025, CG15213, CG15237, CG15445, CG15480, CG15517, CG15609-RE, CG15646, CG15646-RA,
CG15658-RA, CG1571, CG15715, CG15744-RA, CG15771, CG15876, CG15908, CG15916, CG1607, CG1632, CG16700, CG16779, CG16779-RA, CG16804, CG16812, CG16815, CG16888, CG16890, CG16903, CG17090-RA, CG17207, CG17209-RC, CG17233, CG17271, CG17370-RC,
CG17490, CG17494-RB, CG17574, CG17597, CG17600, CG17681, CG17681-RA, CG17883, CG18065-RA, CG18081, CG1812, CG18130, CG1824, CG18418, CG18418-RA, CG18476, CG18528, CG18549, CG18659, CG18659-RA, CG1902, CG1951, CG1998, CG2006, CG2246,
CG2321, CG2685, CG2694, CG2765, CG2889, CG2915, CG30289, CG30338, CG30389, CG30394, CG3040, CG30428, CG3065, CG31033-RB, CG31033-RE, CG3104, CG31123, CG31149-RA, CG31188, CG31195, CG31441, CG31550, CG3163, CG31676, CG31729,
CG31886, CG31922, CG32016-RC, CG32017, CG32133-RA, CG32264, CG32264-RB, CG32264-RE, CG32264-RF, CG32306-RD, CG32409, CG32576, CG32579, CG32717-RA, CG32782-RC, CG32920, CG32955, CG33062, CG3309, CG33170, CG33170-RA, CG33177, CG33203, CG33217, CG33228,
CG33228-RA, CG33232-RA, CG33260-RB, CG33260-RC, CG33272, CG33465, CG33465-RB, CG33494, CG33555-RA, CG33640, CG33679, CG33679-RA, CG33779-RA, CG33941, CG33977-RA, CG34007, CG34015, CG34054, CG34054-RA, CG34133, CG34214, CG34224, CG34224-RA, CG34231, CG34339-RB,
CG34345, CG34352-RA, CG34355, CG34417, CG3529, CG3641, CG3651, CG3652, CG3698, CG3702, CG3764, CG3777, CG3808, CG3862, CG3918, CG40045, CG40045-RA, CG40191, CG40191-RB, CG4020, CG4022, CG4036, CG40451-RA, CG41128, CG4174,
CG42271, CG42307, CG42340, CG42488, CG42613, CG42680, CG42699, CG42714, CG42748, CG42806-RB, CG42832, CG42851, CG42851-RA, CG4293, CG4294, CG43072-RA, CG43273, CG43293, CG43725, CG43844, CG4440, CG45085, CG45086, CG45088, CG46280,
CG46281, CG46312, CG46339, CG4702, CG4806, CG4856, CG4927, CG4949, CG4970, CG4991, CG5004, CG5056, CG5087, CG5116, CG5196, CG5273, CG5339, CG5439, CG5478, CG5500, CG5569, CG5611, CG5888, CG5986, CG6040,
CG6191, CG6465, CG6479, CG6685, CG6700, CG6788, CG6983, CG6994, CG7156, CG7227, CG7369, CG7386, CG7546, CG7692, CG7706, CG7707, CG7739, CG7785, CG7841, CG7878, CG7879, CG7985, CG7997, CG8026, CG8089,
CG8128, CG8149, CG8173, CG8176, CG8195, CG8249, CG8281, CG8298, CG8321, CG8326, CG8366, CG8478, CG8545, CG8654, CG8810, CG8839, CG8861, CG8924, CG8929, CG8960, CG8993, CG9135, CG9168, CG9205, CG9380,
CG9399, CG9406, CG9577, CG9609, CG9626, CG9636, CG9667, CG9674, CG9727, CG9784, CG9839, CG9917, CG9945, CG9988, CG9992, Chd3, CheA84a, CheB93a, CheB93b, CheB93b-RA, Chi, chic, chico, chif, chm,
chm-RA, chn, Chpf, Chro, Cht7, ci, CIAPIN1, cib, ck, Cka, CkIalpha, CkIIalpha-i3, CkIIbeta, ckn, Cks30A, Clamp, Clc, ClC-c, cmet, Cnx99A, Con, Coprox, Coq10, corto, COX4,
COX5A, COX5B, Cpes, Cpr60D, Cpsf5, CR14117, crc, CrebB, CREG, Creld, Crk, crp, Crtc, CSN1b, CSN6, Cth, CtsB, Cubn2, Cul1, Cul5, CycB, CycD, CycT, Cyfip, cyp33,
Cyp40, Cyp6a22, cype, Cypl, cyst, Cyt-c-p, D1, D19A, D19B, D2hgdh, dac, daed, Dap160, dbe, DCP1, Dcr-2, Dcr-2-RA, DCTN4-p62, Desat1, Dgkepsilon, dgo, dgt5, Dh44, Dhdds, dia,
Diap2, dib, dind, disco, Dlc90F, Dlg5, dlt, dmt, DnaJ-1, DnaJ-H, DnaJ-H-RB, DNAlig1, dnk, dnr1, Doa, Doc2, dock, dod, dom, Dph2, Dph4, Dpit47, Dpm3, dpr2, Dr,
drk, dro6-RA, Dronc, Drsl5, Drsl6, dsx, Duba, DUBAI, dunk, dup, Dus1, Dyb, Dyb-RC, Dys, E(bx), e(y)3, E(z), Eaf, Eaf6, Eato, ec, Edem2, Edg84A, EDTP, eEF1alpha1,
eEF1delta, eEF1gamma, Efa6, eff, Egfr, egr, Ehbp1, eIF1, eIF2gamma, eIF3a, eIF3f1, eIF4A, eIF4B, eIF4E1, eIF4E6, eIF4H1, eIF5, Ekar, Elba2, Elba3, elg1, emb, emc, en, EndoGI,
Eo, Ephrin, Ero1L, esg, Etl1, Evi5, ewg, exd, exex, ey, fal, fand, Fas1, fd102C, Fkbp12, Fkbp39, Fkbp59, fliI, fne, fs(1)h, fs(1)K10, ftz, fuss, fuz, Galphaq,
Gart, Gbeta13F, GC1, GCC185, GckIII, GCS2alpha, gdl, gdl-ORF39, geko, Gga, gh06087, Girdin, Gk2, GLaz, GLaz-RA, GlcAT-S, glo, GluRS-m, Gnf1, Gnptab, gnu, goe, Golgin245, Gp150, Gp150-RC,
Gpat4, Gprk1, grnd, grp, Grp170, gs, GstD11, GstD8, Gug, gukh, gw, Gyc76C, gzl, H15, Hacd2, ham, hang, Haspin, Hcf, hd, HemK2, heph, HERC2, hid, Hil,
Hip1, Hipk, Hmt-1, Hmt4-20, hng1, hng2, HnRNP-K, Ho, HP1D3csd, HP5, HP5-RB, Hph, hrm, Hsc70-4, Hsf, Hsl, Hsp68, HSPC300, hth, htk, HtrA2, hts, HUWE1, hyd, Hydr1,
hzg, ics, Ide, IFT46, IFT52, Ing3, Ino80, InR, insv, IntS3, inv, Ipk1, Ir60b, ire-1-RC, Ire1, Irk3, Irp-1A, Isha, Iswi, jar, jing, jog-RB, Jon65Ai, Jra, jvl,
Kap-alpha1, Kdm3, Kdm4B, Keap1, ken, key, Kif3C, kis, kis-RA, kis-RC, KLHL18, Klp3A, kni, koi, koi-RA, koko-RF, KP78a, KP78b, kri, krz, kst, kuk, kuk-RB, Kul, kz,
l(2)05714, l(2)05714-RB, l(2)gl, l(2)k05819, l(2)k05819-RB, l(2)k09022, l(2)SH0834, l(3)04053, l(3)05822, l(3)07882, l(3)80Fg, l(3)82Fd-RB, l(3)82Fd-RG, l(3)82Fd-RJ, l(3)82Fd-RM, l(3)82Fd-RN, l(3)82Fd-RQ, l(3)87Df, l(3)L1231, l(3)mbn, lace, Lapsyn, Larp4B, lbe, lbk,
lbk-RA, lds, lectin-22C, Letm1, lgs, lin, lin-52, lobo, loco, Lpt, Lrp4, Lsd-1, lva, mad2, Maf1, Magi, MAN1, MAPk-Ak2, Marf, mars, mask, Mat1, mbc, mbc-RA, MBD-R2,
Mcm3, Mcm7, Mcr, MED26, MED30, MED8, Megf8, Meltrin, MESR3, Mfe2, MFS17, Mgat4a, mgl, Mhcl, mi, mib1, MICAL-like, mid, mIF2, milt, mindy3, mino, mio, Mio-RE, mip120,
Mkp3, MME1, mnb, MnM, Mob4, mod, mod(mdg4), modSP, Mondo, Mpc1, Mppe, MRG15, mri, MRP, mRpL1, mRpL11, mRpL13, mRpL19, mRpL4, mRpL42, mRpL45, mRpL47, mRpL55, mRpS30, mRpS31,
mRpS6, mrva, MSBP, msi, msi-RB, msl-2, msps, mtd, MTF-1, mthl14, Mtl, Mtpbeta, muc, mus301, mus312, Myb, myo, mys, Naa40, Naa60, Naus, Ncoa6, ND-15, ND-19, ND-49,
ND-75, ND-AGGG, ND-B14.5A, ND-B8, ND-PDSW, Ndc1, Ndc80, nej, Nek2, nemy, Nepl8, nes, Nf-YA, Nf-YB, Nf-YC, Nf1, NfI, Nhe3, Nin, NK7.1, Nmda1, nmo, nocte, nod, noi,
nonA-l, Not3, Np, Npc1a, Nrg, nrm, Nrt, nrv2, Ntf-2, Nuak, nudC, nuf, nuf-RB, Nufip, Nufip-RA, numb, Nup153, Nup358, Nup44A, Nup62, Nup98-96, nxf4, Oatp30B, Oatp30B-RC, Obp47b,
obst-A, Odj, Ogdh, olf413, Or67b, Orc4, Orc6, Oseg5, Osi8, Osi8-RA, out, ova, ox, OXA1L, p120ctn, p120ctn-RA, pAbp, Paf-AHalpha, Paip2, Pak, pan, par-6, pasi2, Pask, Patj,
Patr-1, Patsas, Pax, Pax-RF, pbl, Pc, Pcf11, Pcf11-RA, Pcif1, Pcl, PCNA, pcs, Pdi, Pdk1, Pdp, pds5, PEK, Pep, Pepck2, pes, Pex23, Pfrx, Pfrx-RA, Pgi, Pgk,
ph-d, ph-d-RB, ph-p, Phb2, Phf7, PhKgamma, PhKgamma-RA, pho, phu, PI31, Pi4KIIIalpha, pico, PIG-L, PIG-N, PIG-P, PIG-T, PIG-Wb, Pih1D1, Pink1, Pino, pins, pk, Pka-R2, pkaap, Plap,
PlexB, Pli, pll, PMCA, pnr, PNUTS, Poc1, pod1, Pof, PolA1, PolI, Polr1F, Polr1H, Polr2I, Polr3A, Pomp, pont, Pop4, porin, PP2A-B'-RC, PP2A-B'-RK, PP2C, Pp4-19C, Ppa, PpV,
prage, PRAS40, prd, pre-mod(mdg4)-AA, pre-mod(mdg4)-B, pre-mod(mdg4)-G, pre-mod(mdg4)-H, pre-mod(mdg4)-I, pre-mod(mdg4)-J, pre-mod(mdg4)-K, pre-mod(mdg4)-L, pre-mod(mdg4)-N, pre-mod(mdg4)-O, pre-mod(mdg4)-P, pre-mod(mdg4)-T, pre-mod(mdg4)-Z, prg, PRL-1, prod, Prosalpha5, Prosalpha6, Prosap, Prosbeta5, Prp6, Prtl99C,
Prx5, ps, ps-RK, psidin, PSMG1, psq, Pten, pths, Ptip, Ptp99A, Ptr, Pur-alpha, Pus1, pyd, pyd-RJ, Pyroxd1, QIL1, Rab2, Rab26, Rab39, Rab4, Rab4-RB, Rab8, Rab8-RA, RabGGTa,
RabX1, Rad1, Rad23, Raf, Rala, Ran, raskol, Rat1, raw, Rb97D, Rbm13, Rbp2-RB, Rca1, Rcd-1, rdx, Reck, ReepB, Reg-2, Remo, repo, retn, Rev1, RfC38, RFeSP, Rhau,
rhea, rhea-RA, rho-7, RhoBTB, RhoGAP102A, RhoGAP19D, RhoGAPp190, ric8a, rictor, Rm62, rno, RnrS, ro, roq, Rox8, RpL12, RpL21, RpL22, RpL23, RpL27A, RpL28, RpL3, RpL30, RpL34a, RpL36A,
RpL37-1, RpL40, RpL5, RpLP1, Rpn1, Rpn10, Rpn12, RpS14a, RpS14b, RpS15, RpS16, RpS17, RpS20, RpS21, RpS23, RpS26, RpS3A, RpS4, RpS6, Rpt2, Rrp47, Rrp6, Rrp6-RB, Rtnl1, Rtnl1-RD,
Rubicon, S6k, S6KL, SAK, salm, Sap-r, Sap30, Sar1, sav, Sbds, sbr, SCaMC, SCCRO4, Scgalpha, Scm, ScpX, scramb1, Scsalpha2, sda, SdhAL, sdt, sdt-RB, Sec16, Secp43, sei,
Sema2a, Set, Set1, Set2, Setx, SF1, SF1-RA, Sf3b3, Sf3b6, sfl, Sfmbt, Sfxn2, Sgs3, shn, shn-RC, Sik3, Sin3A, sina, sip2, sip2-RC, sip2-RD, Sirt1, Sirt6, Sirup, sisA,
siz, skd, Ski6, SkpA, SkpB, skpB-RA, sktl, slam, Slc25A46a, sli, slim, sll, Slmap, slp2, Slu7, SMC1, smg, Smg5, Smu1, Smyd4-4, Snap24, Snapin, SNCF, SNF4Agamma, snRNP-U1-70K,
snRNP-U1-C, Snx21, Socs16D, Socs16D-RA, Socs36E, solo, Sos, sowah, Sox102F, SoxN, Spase22-23, SpdS, Spf45, spg, Spn28Db, spo, SppL, Spt-I, squ, SREBP, Srg3, Srp54, SRPK, SRPK-RA, SRPK-RB,
SRPK-RC, Sry-delta, Ssdp, Ssdp-RB, Ssl1, stas, step, stet, Stim, stl, STUB1, stwl, Su(dx), Su(H), su(Hw), Su(var)3-9, Su(z)2, sv, Svil, swa, Sws1, sxc, Sxl, Syx16, Syx1A,
T48, Taf1, Taf12, Taf2, Taf3, Taf4, Tailor, tant, Task6, tay, Tbc1d15-17, Tcs6, Tdg, Tdrd3, tefu, tej, tex, TfIIA-L, TfIIA-S, TfIIEalpha, TfIIS, Tgi, Thd1-RA, ThrRS, Tim17b,
Tim17b1, Tip60, Tis11, tkv, tkv-RA, tkv-RC, tld, Tlk, tlk-RC, tll, Tmep, tna, tna-RB, Tnpo, Tnpo-SR, toc, toc-RF, Top2, Top3beta, toy, trbd, trbl, Trf4-1, trh, trio,
trio-RA, trio-RE, Trl, Trmt61, Trp1, Trp1-RB, TrpRS, Trs20, Trx2, Try29F, Tsen34, tsg, Tsp39D, Tsp96F, tsr, Ttc7, Ttd14, TTLL5, tty, tun, tutl, twin, tyf, tzn, U3-55K,
Uba1, UbcE2H, Ube4B, Ubi-p5E, ubl, Ublcp1, Ubr1, Ubx, udt, Ugt316A1, Ugt36A1, uif, Ulp1, unc, Unc-115a, unc-13, unc-13-RB, unc-13-RC, unc-4, Unc-76, Upf2, UQCR-14, UQCR-6.4, UQCR-Q, Uros1,
ush, usp, Usp2, Usp32, Usp47, Utx, vas, Vav, vers, vg, Vha100-2, Vha16-1, Vha26, VhaAC45, viaf, vig2, vlc, Vml, Vps16A, Vps20, Vps20-RA, Vps60, Vps8, vtd, vtd-RA,
Vti1b, wake, wap, Wbp2, wcy, wdb, wech, wnd, wol, wrd, Wsck, wuho, X11L, xit, xmas, XNP, Xpc, XRCC1, yellow-e3, yki, Z600, zen, zen2, zf30C, zfh2,
Zif, Zip42C.1, Zip99C, Zir, Zn72D, ZnT63C, Zw10, Zyx
